# PMC6262310-Table 5.XLSX-miR-2284-TGFBR2 TGFBR2

Organism: Homo sapiens
Source: Enrichr library Rummagene kinases
Set type: gene sets mined from supplementary tables of open-access papers
Resource: https://rummagene.com/

Genes (38):
- TSC1 (TSC complex subunit 1)
- PTPRC (protein tyrosine phosphatase receptor type C)
- PRDM1 (PR/SET domain 1)
- IRF4 (interferon regulatory factor 4)
- APLF (aprataxin and PNKP like factor)
- ATP7A (ATPase copper transporting alpha)
- PPARGC1B (PPARG coactivator 1 beta)
- LHCGR (luteinizing hormone/choriogonadotropin receptor)
- LYN (LYN proto-oncogene, Src family tyrosine kinase)
- POU4F1 (POU class 4 homeobox 1)
- PRKCQ (protein kinase C theta)
- FOXP1 (forkhead box P1)
- PREX1 (phosphatidylinositol-3,4,5-trisphosphate dependent Rac exchange factor 1)
- LRRC17 (leucine rich repeat containing 17)
- JAK3 (Janus kinase 3)
- C7 (complement C7)
- LRIF1 (ligand dependent nuclear receptor interacting factor 1)
- C3 (complement C3)
- ZAP70 (zeta chain of T cell receptor associated protein kinase 70)
- P2RX7 (purinergic receptor P2X 7)
- SYK (spleen associated tyrosine kinase)
- ZEB1 (zinc finger E-box binding homeobox 1)
- CYP26B1 (cytochrome P450 family 26 subfamily B member 1)
- CR1 (complement C3b/C4b receptor 1 (Knops blood group))
- DUSP10 (dual specificity phosphatase 10)
- EXO1 (exonuclease 1)
- ARID4A (AT-rich interaction domain 4A)
- AP1G1 (adaptor related protein complex 1 subunit gamma 1)
- ZBTB16 (zinc finger and BTB domain containing 16)
- GNL1 (G protein nucleolar 1)
- CLSTN1 (calsyntenin 1)
- NFATC2 (nuclear factor of activated T cells 2)
- CYLD (CYLD lysine 63 deubiquitinase)
- CR1L (complement C3b/C4b receptor 1 like)
- MSH6 (mutS homolog 6)
- SHH (sonic hedgehog signaling molecule)
- JAG1 (jagged canonical Notch ligand 1)
- AXL (AXL receptor tyrosine kinase)

Study: PMC6262310
